# CLK2

Organism: Homo sapiens
Source: miEAA, NPInter precursor

microRNAs (2):
hsa-mir-191 hsa-mir-206
